GOBP_NEGATIVE_REGULATION_OF_INTRACELLULAR_TRANSPORT
Mus musculus, MSigDB 2026.2.Mm, GO biological process

negative regulation of intracellular transport

Exact source: GO:0032387

Members (57):
Bard1, Mdfic, Pkia, Nf1, Adipoq, Sp100, Tpr, Insig1, Angpt1, Cnih2, Ufm1, Nup153, Ranbp2, Rangap1, Mtmr4, Ei24, Sirt6, Fermt1, Park7, Cabp1, Aldh7a1, Cdk5, Ywhae, Cryab, Nfkbia,
Pcsk9, Fam76b, Txn1, Abca2, Arfip1, Map1b, Csprs, Vps35, Ywhab, Rbm10, Hrc, Hdac3, Tgs1, Sumo1, Mrln, Akap1, Arhgap8, Arhgap1, Sar1a, Mapt, Hnf4a, Apod, Cd36, Pln, Chp1,
Cryaa, Gbp4, Snx3, Rab23, Snx12, Pkig, Ddx39a
